Organism: Homo sapiens
Source: ENCORI (starBase), predicted sites supported by Argonaute CLIP-seq

Targets (1245):
AARS1, ABCA1, ABCD4, ABHD17C, ABI2, ABL1, ABL2, AC008763.3, AC013489.1, AC026954.2, AC073508.2, AC118553.2, AC132217.2, ACAP3, ACBD3, ACER3, ACTR1A, ACTR1B, ACVR1B, ACVRL1, ADAM12, ADAR, ADCY9, ADD1, ADD2,
ADD3, ADGRG6, ADM2, ADPGK, ADRB1, AEN, AFAP1, AGO1, AGPAT5, AHCY, AKAP10, AKAP12, AKAP13, AL031777.2, AL138752.2, AL513165.2, ALDH18A1, ALDH5A1, ALG12, ALPK3, ALX4, AMER1, AMMECR1, AMOTL1, ANGEL2,
ANKFY1, ANKRD11, ANKRD13C, ANKRD52, ANKRD54, ANKS6, ANP32A, ANP32B, ANP32E, ANTXR1, AP003071.5, AP5B1, AP5S1, APH1A, APMAP, APP, ARF3, ARHGAP1, ARHGAP20, ARHGAP21, ARHGAP32, ARHGAP35, ARHGAP5, ARHGDIA, ARID1A,
ARID1B, ARID3B, ARIH2, ARL13B, ARMC1, ARPC3, ARPP19, ASB1, ASB6, ASPH, ASXL1, ATAD2B, ATAD3B, ATG2B, ATP11B, ATP11C, ATP13A3, ATP2A2, ATP2B1, ATP5F1B, ATP6V0E1, ATP8A2, ATPAF1, ATXN1, AUP1,
B3GLCT, B4GALT6, BABAM2, BAP1, BARD1, BASP1, BATF3, BAZ1B, BAZ2A, BBC3, BCAP31, BCL2L2, BET1, BET1L, BIRC5, BLCAP, BLOC1S6, BLTP2, BLZF1, BMF, BNIP1, BOP1, BORCS6, BRD4, BSDC1,
BSG, BST2, BTBD2, BTBD7, BTN3A2, C1orf198, C1QTNF6, C6orf89, C8orf33, CABLES1, CACNA1C, CACNA1I, CALU, CAMK2G, CAMKK2, CAMSAP1, CAMTA2, CANX, CASK, CASP2, CASZ1, CBX5, CC2D1A, CCDC117, CCDC124,
CCDC50, CCDC6, CCDC85C, CCDC97, CCND2, CCSAP, CCT3, CD248, CD2BP2, CD44, CD48, CD59, CD74, CD80, CD81, CDC25B, CDC37, CDC42, CDC42EP3, CDC42SE2, CDC50A, CDC7, CDCP1, CDIP1, CDK17,
CDK19, CDK5RAP1, CDK6, CDKN1C, CDKN2A, CDR2L, CDS2, CDX2, CEBPD, CEBPG, CEBPZOS, CEND1, CEP85, CERS2, CERS6, CFAP97, CFL2, CHCHD3, CHD2, CHD8, CHML, CHPF, CHRNB2, CHTF8, CLASP1,
CLCC1, CLCN3, CLCN7, CLDN5, CLDND1, CLIP1, CLK3, CLTA, CLUH, CMPK1, CNNM4, CNOT4, CNP, CNPPD1, CNPY3, CNTN1, CNTROB, COL12A1, COL5A1, COL5A2, COL6A1, COMMD7, COPS7A, COPS7B, CORO1B,
COTL1, CPEB2, CPSF6, CREB3L3, CRTAP, CRTC2, CRYM, CSF1, CSNK2A1, CSRP1, CTCF, CTDSP1, CTDSP2, CTSA, CTSD, CTTNBP2NL, CUL4B, CUX1, CXCL12, CYB561, CYB5A, CYB5B, CYB5R5, CYBRD1, CYC1,
CYP26B1, CYTH1, CZIB, DAG1, DBNDD2, DCAF4, DCAF5, DCTN4, DCTN5, DDOST, DDX18, DDX54, DENND11, DENND1A, DERL2, DERPC, DET1, DGCR2, DHCR24, DHX57, DICER1, DIP2B, DIRAS1, DLST, DMWD,
DNAJB2, DNAJB5, DNAJC10, DNAJC11, DNAJC18, DNASE1, DNM1, DNMT3B, DPP9, DPY19L1, DPYSL2, DPYSL5, DSTYK, DUSP18, DVL1, E2F3, E2F4, EFCAB14, EFNA1, EFNB2, EGLN2, EGLN3, EGR1, EIF1, EIF4EBP2,
EIF5, EIPR1, ELK4, ELMO2, ELOA, ELOVL7, ELP6, EMC1, EMC10, EMP1, EMP2, ENAH, ENSA, EPAS1, EPB41L3, EPG5, EREG, ERLIN1, ESRP2, ESRRA, ETNK2, ETS1, ETV3, EXOC5, EXTL3,
FAAP100, FAM204A, FAM217B, FAM219A, FAM222B, FAM234A, FAM234B, FAM32A, FANCC, FARSA, FASN, FASTK, FASTKD4, FAT1, FBXL16, FBXL20, FBXL3, FBXO32, FBXO8, FBXW2, FBXW7, FER, FGF1, FHIP1A, FICD,
FITM2, FKRP, FMNL3, FMR1, FNBP1, FOSL1, FOXC1, FOXK1, FOXK2, FOXO3, FOXRED2, FRMD4A, FSCN1, FSTL3, FUBP1, FZD5, G3BP2, GABRA4, GALNT4, GANAB, GAS1, GATAD2B, GATD1, GFOD1, GGA2,
GHDC, GID8, GINS2, GIT1, GLYR1, GMEB2, GNA12, GNB1, GNPDA1, GOLGA7, GOLPH3, GPATCH8, GPC1, GPD1L, GPR137, GPS2, GRAMD1A, GRB2, GRK3, GRPEL1, GSC, GSTK1, GTF3C2, GTF3C4, GUCY1A1,
H1-2, H1-3, H1-4, H1-5, H2AC12, H2AC13, H2AC14, H2AC15, H2AC16, H2AC17, H2AC18, H2AC19, H2AC21, H2AC25, H2AC4, H2AC6, H2AC7, H2AC8, H2BC1, H2BC10, H2BC11, H2BC13, H2BC21, H2BC26, H2BC3,
H2BC4, H2BC5, H2BC6, H2BC7, H2BC8, H2BC9, H3C1, H3C10, H3C11, H3C12, H3C14, H3C15, H3C2, H3C3, H3C4, H3C6, H6PD, HBEGF, HBP1, HDGF, HECA, HECTD4, HERC2, HIBADH, HIC1,
HIC2, HIF1AN, HIPK1, HM13, HMG20A, HMGA2, HMGCR, HMOX1, HNRNPA2B1, HNRNPH2, HNRNPUL1, HOXC10, HOXC6, HRC, HS3ST3B1, HSDL1, HSPD1, HSPG2, HTATIP2, HYOU1, ICE1, ID3, IDI1, IFFO2, IFNAR1,
IFNAR2, IFNLR1, IGDCC3, IGF2, IGF2BP1, IGF2R, IGFBP4, IGFBP5, IGHMBP2, IKBIP, IL1B, IL6, IL6R, INPP5E, INPPL1, INSR, INTS10, IPO5, IPO9, IRAK1, IRF2BP2, IRX2, ISCA2, ISY1-RAB43, ITGA3,
ITGA5, ITGB3, ITGB5, ITM2C, ITPKB, ITSN2, JAG1, JARID2, JPT2, JRK, KANSL3, KCNC4, KCNJ2, KCTD12, KDM2A, KDM4A, KDM5B, KIAA0930, KIAA1191, KIDINS220, KIF1B, KIF3B, KITLG, KLC1, KLC2,
KLF12, KLF3, KLHL21, KLHL31, KMT2C, KMT2D, KMT5A, KPNA3, KPNA6, KRAS, KREMEN1, KRT8, KSR2, KXD1, LARP1, LARS2, LASP1, LBR, LCLAT1, LCOR, LCP1, LDB1, LDLR, LDLRAD3, LDLRAP1,
LEMD2, LEPROT, LIF, LIFR, LIMK1, LINGO1, LMAN2, LMAN2L, LMBR1L, LMNB1, LMNB2, LONRF1, LPCAT1, LPL, LPP, LRIG1, LRRC14, LRRC20, LRRC57, LRRC59, LSM12, LSM14B, LSS, LUC7L3, LUZP1,
LY6E, LZTS3, MACF1, MACIR, MACROH2A2, MADD, MAF, MAFK, MAGED1, MAML1, MANBAL, MANEAL, MAP1B, MAP1LC3B, MAP2K1, MAP3K11, MAP3K3, MAPKAP1, MAVS, MAX, MBD1, MBNL1, MCC, MCL1, MEAF6,
MECP2, MED1, MED13, MED15, MED22, MED24, MEF2D, MEN1, MESD, MEX3A, MFAP3, MFN2, MGLL, MGRN1, MIB1, MICU1, MID1, MIDN, MIER2, MIOS, MKX, MLEC, MLF2, MMP15, MMP2,
MMP24, MNT, MOB2, MORF4L1, MPV17, MPZL1, MRFAP1, MRI1, MRPL10, MRPL20, MRPL9, MSN, MTCH2, MTCL2, MTG2, MTSS2, MTUS1, MUC5B, MUL1, MVD, MXRA7, MYCBP, MYO5A, MYO6, MYO9A,
NAAA, NACC2, NARF, NAV2, NBEA, NBR1, NCBP3, NCLN, NCOA2, NCOA3, NCOR2, NDRG4, NDST1, NDUFA2, NDUFAF8, NECAP1, NEMP1, NF1, NF2, NFIX, NHSL3, NID1, NINJ1, NIPAL2, NISCH,
NKTR, NKX6-1, NLK, NMNAT1, NMNAT2, NMT1, NONO, NOP9, NOTCH2, NPRL3, NPTX1, NR2C2, NRN1, NRSN2, NSD1, NT5C, NT5DC3, NUCLEOLIN, NUDT15, NUDT16, NUFIP2, NUMA1, NUP210, NUP50, NUP58,
OAF, OAZ2, OGA, OLFM1, OLR1, ONECUT2, OSBP2, OSBPL8, OTUD3, PACS1, PALM, PALM2AKAP2, PALS1, PANX1, PATL1, PBX3, PCDHGA1, PCDHGA10, PCDHGA11, PCDHGA12, PCDHGA2, PCDHGA3, PCDHGA4, PCDHGA5, PCDHGA6,
PCDHGA7, PCDHGA8, PCDHGA9, PCDHGB1, PCDHGB2, PCDHGB3, PCDHGB4, PCDHGB5, PCDHGB6, PCDHGB7, PCDHGC3, PCDHGC4, PCDHGC5, PCGF3, PCSK7, PDAP1, PDCD6IP, PDCD7, PDE2A, PDGFA, PDGFRB, PDK3, PDLIM5, PDPN, PDS5A,
PDS5B, PDXK, PEDS1, PEDS1-UBE2V1, PFDN1, PFKFB3, PGAP3, PGP, PGRMC1, PHETA1, PHLDA1, PHTF2, PI4KB, PIDD1, PIK3C2B, PIM3, PIP4K2A, PIP4K2B, PIP5K1C, PISD, PKM, PKNOX1, PLA2G15, PLAG1, PLCL2,
PLEKHA6, PLEKHB1, PLEKHB2, PLEKHJ1, PLIN4, PLSCR3, PLXNA1, PLXNB2, PLXND1, PMEPA1, PMF1, PMM2, PNRC2, POC1B-GALNT4, PODXL, POFUT1, POGK, POGZ, POLDIP3, POLR1A, POLR1C, POLR3A, POLR3G, POLR3H, POMT2,
PON2, POP7, POPDC1, POU2F1, PPARA, PPDPF, PPIF, PPM1B, PPM1F, PPME1, PPP1CB, PPP1CC, PPP1R15B, PPP1R16B, PPP1R37, PPP1R8, PPP2R5C, PPP3CB, PRCP, PREX1, PRKAB2, PRKACB, PRKCA, PRKX, PRMT2IP,
PRMT5, PRMT6, PROM2, PRR14L, PRRG1, PRUNE1, PSME1, PSME4, PSMF1, PTBP1, PTGFRN, PTK7, PTP4A2, PTPN1, PTPN14, PTPN5, PTPRF, PTPRN, PUM1, PURB, PVR, PYCR2, PYGO2, QSOX2, QTRT2,
RAB11FIP5, RAB1B, RAB31, RAB35, RAB3D, RAB43, RAB4B-EGLN2, RAB6B, RAB7A, RAB8A, RAE1, RAI1, RALB, RALGPS2, RANBP2, RAP1GAP2, RASL10B, RBBP4, RBBP9, RBCK1, RBFOX2, RBM19, RBM28, RBMS1, RBMS2,
RBSN, RCC1, RECK, REPIN1, RER1, RERE, RETREG3, RETSAT, REXO1, RFC5, RFLNB, RFT1, RHBDF1, RHBDF2, RHOB, RHOU, RIC8A, RICTOR, RIMS4, RIN2, RMDN3, RMI2, RMND5A, RNF11, RNF121,
RNF144A, RNF144B, RNF157, RNF207, RNF213, RNF26, RNF38, RNF4, ROBO1, RPS6KA2, RRBP1, RSF1, RSKR, RTL10, RTL6, RUSC2, RYBP, S100P, SALL1, SAMD11, SAP18, SASH1, SCAF1, SCAMP1, SCAP,
SCN3B, SCNN1A, SCP2, SCRT2, SCYL1, SDC2, SDC3, SEC16A, SEC24C, SECISBP2L, SEL1L, SELENOM, SELENON, SEMA3F, SEMA5A, SEPHS2, SEPTIN3, SEPTIN8, SEPTIN9, SERINC2, SERPINB9, SERTAD2, SESN3, SETD5, SEZ6L,
SF3A1, SFRP1, SFT2D2, SFXN5, SGK1, SGPL1, SH2B3, SH3BP4, SH3PXD2A, SH3PXD2B, SHANK3, SHB, SHISA5, SHMT2, SIK3, SIN3B, SKI, SKP2, SLC11A2, SLC16A1, SLC17A5, SLC20A1, SLC22A23, SLC23A2, SLC25A15,
SLC25A36, SLC25A44, SLC29A2, SLC30A7, SLC35A4, SLC35B2, SLC35F2, SLC36A1, SLC38A1, SLC41A1, SLC46A1, SLC46A3, SLC48A1, SLC4A3, SLC4A7, SLC5A3, SLC67A2, SLC6A15, SLC6A6, SLC71A1, SLC7A1, SLC7A11, SLC7A5, SLC7A6, SLC8A1,
SLCO5A1, SMAD1, SMAD3, SMARCD1, SMARCE1, SMC5, SMG1, SMIM12, SMIM29, SMOX, SMPD4, SMURF1, SMYD5, SNAI2, SNAP47, SND1, SNX1, SNX27, SNX30, SNX5, SOAT1, SOCS1, SPAG5, SPAG7, SPARC,
SPATA13, SPDL1, SPIN1, SPINT1, SPOCD1, SPOCK1, SPTLC2, SRC, SREBF2, SRGAP1, SRPRA, SRPX, SRRM1, SRRM2, SRSF11, SRSF2, SRSF4, SSBP3, SSNA1, SSR2, SSR3, SSU72, ST6GAL1, STARD3, STARD7,
STAT2, STAT5B, STAU2, STIMATE, STK24, STK35, STK39, STK4, STK40, STX3, STX6, STXBP1, SURF4, SWI5, SYNGR2, SYNJ1, SYNJ2BP, SYNPO, SYNPO2L, SYP, SYS1-DBNDD2, SYT1, SYT5, SZRD1, TACO1,
TADA2B, TAF4, TAGLN2, TAOK1, TARBP2, TATDN2, TBC1D20, TBC1D9B, TBL1X, TBX2, TBX3, TCEANC2, TCF4, TEAD1, TEDC2, TEF, TENT5A, TET3, TFG, TGFBR2, TGM2, TGOLN2, THEM6, THRA, THSD4,
TICRR, TIMM29, TIMP2, TK1, TLNRD1, TM4SF1, TMBIM6, TMCO1, TMEM11, TMEM121B, TMEM130, TMEM144, TMEM168, TMEM184B, TMEM237, TMEM248, TMEM256-PLSCR3, TMEM50B, TMEM64, TMPPE, TMSB10, TNFAIP2, TNFAIP3, TNFRSF12A, TNFRSF1A,
TNFRSF1B, TNFSF9, TNIP2, TNPO1, TNRC6B, TNS1, TOB1, TOM1L2, TOMM34, TOMM40L, TOMM5, TOR3A, TOR4A, TP53BP2, TP53INP2, TPCN2, TPM1, TPM3, TPM4, TRAK1, TRANK1, TRAPPC10, TRAPPC5, TRIM2, TRIOBP,
TRO, TSC22D2, TSC22D3, TSPAN1, TSPAN14, TSPAN33, TSPYL4, TTC17, TTYH3, TXNDC15, TXNIP, TXNRD1, UAP1L1, UBALD2, UBAP2L, UBE2G1, UBE2G2, UBE2K, UBE2Q1, UBE2V1, UBE3C, UBE4A, UBN1, UBR4, UBR7,
UBTF, UBXN1, UBXN7, ULK1, UNC119B, UNC13A, UQCC1, URM1, USP12, VAMP1, VANGL2, VASH1, VAT1, VAT1L, VEZF1, VGLL4, VMP1, VPS29, VPS37B, VPS37C, VPS72, VTA1, WASF2, WDPCP, WDR1,
WDR20, WDR37, WDR45B, WDR7, WDTC1, WNK1, WNK2, WSB1, WSB2, XAGE1A, XBP1, YIPF6, YKT6, YPEL5, YRDC, Z83844.1, ZBTB34, ZBTB38, ZBTB4, ZBTB47, ZBTB7B, ZCCHC24, ZCCHC3, ZDHHC18, ZDHHC7,
ZFHX3, ZFYVE21, ZHX3, ZMIZ1, ZNF106, ZNF142, ZNF207, ZNF3, ZNF322, ZNF362, ZNF398, ZNF502, ZNF592, ZNF598, ZNF655, ZNF687, ZNF839, ZNRF3, ZSWIM4, ZSWIM6

microRNA: hsa-miR-760
